# Zollinger-Ellison Syndrome

Organism: Homo sapiens
Source: Harmonizome dataset DisGeNET Gene-Disease Associations
Set type: disease
Association: gene-disease associations curated from genetic association studies
Measurement: genetic association by data aggregation from genome-wide association and other genetic association studies

A syndrome that is haracterized by the development of a one or more tumors (gastrinoma) in the pancreas, duodenum, or both that secrete excessive levels of gastrin, a hormone that stimulates production of acid by the stomach. (Human Disease Ontology, DOID_0050782)

Genes (20):
- PIEZO2 (piezo type mechanosensitive ion channel component 2)
- CDKN2C (cyclin dependent kinase inhibitor 2C)
- PPY (pancreatic polypeptide)
- CCKBR (cholecystokinin B receptor)
- CXCL8 (C-X-C motif chemokine ligand 8)
- DAXX (death domain associated protein)
- MEN1 (menin 1)
- ATRX (ATRX chromatin remodeler)
- CDKN2B (cyclin dependent kinase inhibitor 2B)
- SST (somatostatin)
- CHGA (chromogranin A)
- IGF1R (insulin like growth factor 1 receptor)
- TNF (tumor necrosis factor)
- MET (MET proto-oncogene, receptor tyrosine kinase)
- CDKN1B (cyclin dependent kinase inhibitor 1B)
- IL6 (interleukin 6)
- SCTR (secretin receptor)
- SCT (secretin)
- CDKN1A (cyclin dependent kinase inhibitor 1A)
- GAST (gastrin)

Link: https://www.disgenet.org/browser/0/1/0/C0043515
